# apple

Organism: Homo sapiens
Source: Harmonizome dataset GeneRIF Biological Term Annotations
Set type: biological term
Association: gene-biological term associations from literature-supported statements describing functions of genes
Measurement: association by literature curation

Genes (7):
- CLDN4 (claudin 4)
- F11 (coagulation factor XI)
- F9 (coagulation factor IX)
- LGALS3 (galectin 3)
- SLC2A2 (solute carrier family 2 member 2)
- SLC5A1 (solute carrier family 5 member 1)
- SLCO2B1 (solute carrier organic anion transporter family member 2B1)
